chemical synaptic transmission, postsynaptic
Rattus norvegicus, Gene Ontology annotations

The part of synaptic transmission occurring in the post-synapse: a signal transduction pathway consisting of neurotransmitter receptor activation and its effects on postsynaptic membrane potential and the ionic composition of the postsynaptic cytosol.

Identifier: GO:0099565
Synonyms: postsynaptic process involved in chemical synaptic transmission
Parent terms: is a cell surface receptor signaling pathway; is a nervous system process; part of chemical synaptic transmission
Child terms with annotated genes: excitatory postsynaptic potential (70); inhibitory postsynaptic potential (15)
Aspect: biological process
Evidence codes: IEA electronic annotation; ISO sequence orthology

Genes annotated directly (6):
- Notch1 (notch receptor 1): involved in, IEA; ISO
- Insyn2a (inhibitory synaptic factor 2A): involved in, ISO
- Eea1 (early endosome antigen 1): involved in, IEA; ISO
- Anks1b (ankyrin repeat and sterile alpha motif domain containing 1B): involved in, ISO
- Kcnk2 (potassium two pore domain channel subfamily K member 2): involved in, ISO
- Insyn1 (inhibitory synaptic factor 1): involved in, IEA; ISO

Genes annotated directly: involved in, IEA (14):
- Chrnb3 (cholinergic receptor nicotinic beta 3 subunit)
- Chrna10 (cholinergic receptor nicotinic alpha 10 subunit)
- Chrnb4 (cholinergic receptor nicotinic beta 4 subunit)
- Chrnd (cholinergic receptor nicotinic delta subunit)
- Chrnb1 (cholinergic receptor nicotinic beta 1 subunit)
- Chrna1 (cholinergic receptor nicotinic alpha 1 subunit)
- Chrnb2 (cholinergic receptor nicotinic beta 2 subunit)
- Chrna2 (cholinergic receptor nicotinic alpha 2 subunit)
- Chrna6 (cholinergic receptor nicotinic alpha 6 subunit)
- Chrne (cholinergic receptor nicotinic epsilon subunit)
- Chrng (cholinergic receptor nicotinic gamma subunit)
- Chrna9 (cholinergic receptor nicotinic alpha 9 subunit)
- Chrna5 (cholinergic receptor nicotinic alpha 5 subunit)
- Chrm5 (cholinergic receptor, muscarinic 5)

Complexes and other annotated entities (7):
- Neuronal nicotinic acetylcholine receptor complex, alpha3-beta4: involved in, IEA
- Neuronal nicotinic acetylcholine receptor complex, alpha7: involved in, IEA
- Neuronal nicotinic acetylcholine receptor complex, alpha9-alpha10: involved in, IEA
- Muscle-type nicotinic acetylcholine receptor complex, alpha1-beta1-delta-gamma: involved in, IEA
- Neuronal nicotinic acetylcholine receptor complex, alpha3-alpha6-beta2-beta3: involved in, IEA
- Neuronal nicotinic acetylcholine receptor complex, alpha9: involved in, IEA
- Neuronal nicotinic acetylcholine receptor complex, alpha7-beta2: involved in, IEA

Further genes annotated to more specific terms (61):
- Grin2a (glutamate ionotropic receptor NMDA type subunit 2A)
- Syt1 (synaptotagmin 1)
- Grin2b (glutamate ionotropic receptor NMDA type subunit 2B)
- Chrna3 (cholinergic receptor nicotinic alpha 3 subunit)
- Cntnap2 (contactin associated protein 2)
- Npas4 (neuronal PAS domain protein 4)
- Mecp2 (methyl CpG binding protein 2)
- Oprm1 (opioid receptor, mu 1)
- Slc1a7 (solute carrier family 1 member 7)
- Sez6 (seizure related 6 homolog)
- Ghrl (ghrelin and obestatin prepropeptide)
- P2rx3 (purinergic receptor P2X 3)
- Slc17a7 (solute carrier family 17 member 7)
- Ckap5 (cytoskeleton associated protein 5)
- Glra1 (glycine receptor, alpha 1)
- Drd4 (dopamine receptor D4)
- Grin2c (glutamate ionotropic receptor NMDA type subunit 2C)
- Ppp3ca (protein phosphatase 3 catalytic subunit alpha)
- Met (MET proto-oncogene, receptor tyrosine kinase)
- Chrna7 (cholinergic receptor nicotinic alpha 7 subunit)
- Grin2d (glutamate ionotropic receptor NMDA type subunit 2D)
- Begain (brain-enriched guanylate kinase-associated)
- Adrb1 (adrenoceptor beta 1)
- Npff (neuropeptide FF-amide peptide precursor)
- Grik1 (glutamate ionotropic receptor kainate type subunit 1)
- Hcrt (hypocretin neuropeptide precursor)
- Glra2 (glycine receptor, alpha 2)
- Rab3gap1 (RAB3 GTPase activating protein catalytic subunit 1)
- Slc29a1 (solute carrier family 29 member 1)
- Atxn1 (ataxin 1)
- Cdk5 (cyclin-dependent kinase 5)
- Trpv1 (transient receptor potential cation channel, subfamily V, member 1)
- Adora1 (adenosine A1 receptor)
- Mef2c (myocyte enhancer factor 2C)
- P2rx2 (purinergic receptor P2X 2)
- Glrb (glycine receptor, beta)
- Bdnf (brain-derived neurotrophic factor)
- Cx3cl1 (C-X3-C motif chemokine ligand 1)
- Fmr1 (fragile X messenger ribonucleoprotein 1)
- Nlgn3 (neuroligin 3)
- P2rx6 (purinergic receptor P2X 6)
- Ppp1r9a (protein phosphatase 1, regulatory subunit 9A)
- Gabrb3 (gamma-aminobutyric acid type A receptor subunit beta 3)
- Gria2 (glutamate ionotropic receptor AMPA type subunit 2)
- Grik5 (glutamate ionotropic receptor kainate type subunit 5)
- Grid2 (glutamate ionotropic receptor delta type subunit 2)
- Adrb2 (adrenoceptor beta 2)
- Adora2a (adenosine A2a receptor)
- P2rx4 (purinergic receptor P2X 4)
- Snca (synuclein alpha)
- P2rx5 (purinergic receptor P2X 5)
- P2rx7 (purinergic receptor P2X 7)
- Grik2 (glutamate ionotropic receptor kainate type subunit 2)
- Lrrk2 (leucine-rich repeat kinase 2)
- Glra3 (glycine receptor, alpha 3)
- Grin1 (glutamate ionotropic receptor NMDA type subunit 1)
- Chrna4 (cholinergic receptor nicotinic alpha 4 subunit)
- P2rx1 (purinergic receptor P2X 1)
- Glra4 (glycine receptor alpha 4)
- Dgki (diacylglycerol kinase, iota)
- Mpp2 (MAGUK p55 scaffold protein 2)
